Organism: Drosophila melanogaster
Source: FlyEnrichr library GO Biological Process GeneRIF Predicted zscore
Set type: genes predicted for the term from their co-expression with genes already linked to it

Genes (49):
- AGO1 (Argonaute-1)
- Asx (Additional sex combs)
- babo (baboon)
- brat (brain tumor)
- bves (bves)
- cno (canoe)
- Crtc (CREB-regulated transcription coactivator)
- ct (cut)
- DCP2 (Decapping protein 2)
- dlg1 (discs large 1)
- EcR (Ecdysone receptor)
- Eip75B (Ecdysone-induced protein 75B)
- elav (embryonic lethal abnormal vision)
- elB (elbow B)
- Fak (Focal adhesion kinase)
- fru (fruitless)
- fs(1)h (female sterile (1) homeotic)
- hth (homothorax)
- InR (Insulin-like receptor)
- jing (jing)
- klu (klumpfuss)
- kug (kugelei)
- mahe (maheshvara)
- Met (Methoprene-tolerant)
- Mrtf (Myocardin-related transcription factor)
- pan (pangolin)
- PlexB (Plexin B)
- psq (pipsqueak)
- pum (pumilio)
- Rbfox1 (RNA-binding Fox protein 1)
- rg (rugose)
- S6kII (Ribosomal protein S6 kinase II)
- sd (scalloped)
- sdk (sidekick)
- Sema1a (Semaphorin 1a)
- seq (sequoia)
- Snoo (Sno oncogene)
- spen (split ends)
- stau (staufen)
- Syx1A (Syntaxin 1A)
- tara (taranis)
- tay (tay bridge)
- Ten-a (Tenascin accessory)
- Tollo (tollo)
- Trf2 (TATA box binding protein-related factor 2)
- Unr (Upstream of N-ras)
- Vav (Vav guanine nucleotide exchange factor)
- wdb (widerborst)
- Wnt5 (Wnt oncogene analog 5)

Set: ecdysone biosynthetic process (GO:0006697)
